Relations of Homo sapiens POLR2L in MSigDB transcription factor motif sets, through Pathway Commons

POLR2L has its expression controlled by ETV4; FOXF2; FOXO3; FOXO4; MYC; PAX4.